# Retinoschisis, Juvenile, X-Linked

Organism: Homo sapiens
Source: DisGeNET, all sources
Class: Disease or Syndrome

Score 0.3 or more (1):
RS1

Score below 0.1, mostly text-mined (9):
- ERG (ETS transcription factor ERG)
- PLXNA2 (plexin A2)
- DDI2 (DDI proteasomal shuttling factor 2)
- ATP1A3 (ATPase Na+/K+ transporting subunit alpha 3)
- ATP1B2 (ATPase Na+/K+ transporting subunit beta 2)
- DMD (dystrophin)
- PPEF1 (protein phosphatase with EF-hand domain 1)
- CRB1 (crumbs cell polarity complex component 1)
- MBTPS2 (membrane bound transcription factor peptidase, site 2)

UMLS: C0271091
